Phenotype: adiponectin-activated signaling pathway
Species: Danio rerio
Database: ZFIN single-gene phenotypes, by affected structure or process
Description: The series of molecular signals initiated by adiponectin binding to its receptor on the surface of a cell, and ending with the regulation of a downstream cellular process, e.g. transcription.
Identifier: GO:0033211
Synonyms: adiponectin-mediated signalling pathway
Parent terms: is a hormone-mediated signaling pathway; is a cytokine-mediated signaling pathway
Aspect: biological process

Genes whose perturbation gives this phenotype (3):
- rhs: (increased occurrence) rhs<t30505/t30505> ZDB-PUB-210928-19
- srebf1 (sterol regulatory element binding transcription factor 1): (decreased process quality) srebf1<biu101/biu101> (AB) ZDB-PUB-201020-51
- myo5b (myosin VB): (increased occurrence) myo5b<tt221/tt221> ZDB-PUB-210928-19; (increased occurrence) myo5b<t30835/t30835> ZDB-PUB-210928-19; (increased occurrence) myo5b<t30834/t30834> ZDB-PUB-210928-19
